Organism: Gallus gallus
Source: Gene Ontology annotations
Aspect: cellular component
Evidence codes: IEA electronic annotation

Genes annotated directly (2):
- CBX3 (chromobox 3): part of, IEA
- RB1 (RB transcriptional corepressor 1): part of, IEA

GO term: chromatin lock complex
A chromatin silencing complex that binds and bridges separate nucleosomal histones resulting in heterochromatin assembly and chromatin looping.
Identifier: GO:0061793
Parent terms: is a chromatin silencing complex
